LHFPL1 (Homo sapiens): relations recorded in curated interaction databases

LHFPL1 interacts with ADCY3 (BioGRID) [PMID 33961781]; BSCL2 (BioGRID) [PMID 33961781]; IGFBP5 (IntAct/BioGRID) [PMID 32296183]; LAT (IntAct/BioGRID) [PMID 32296183]; OSBPL5 (BioGRID) [PMID 33961781]; PLP2 (IntAct/BioGRID) [PMID 32296183]; RNF185 (BioGRID) [PMID 33961781]; SEC22B (IntAct/BioGRID) [PMID 32296183]; SLC27A3 (BioGRID) [PMID 33961781]; THSD7A (IntAct/BioGRID) [PMID 32296183]; TMEM259 (BioGRID) [PMID 33961781]; TSPAN10 (BioGRID) [PMID 33961781].